GO term: U6 2'-O-snRNA methylation
Species: Canis lupus familiaris
Database: Gene Ontology annotations
Description: The posttranscriptional addition a methyl group to the 2'-oxygen atom of a nucleotide residue in an U6 snRNA molecule.
Identifier: GO:1990438
Parent terms: is a snRNA 2'-O-methylation
Aspect: biological process
Evidence codes: IEA electronic annotation

Genes annotated directly (1):
- LARP7 (La ribonucleoprotein 7, transcriptional regulator): involved in, IEA
